Organism: Gallus gallus
Source: Gene Ontology annotations
Aspect: biological process
Evidence codes: IEA electronic annotation; ISS sequence or structural similarity

Genes annotated directly (4):
- ATF2 (activating transcription factor 2): involved in, IEA
- BID (BH3 interacting domain death agonist): involved in, ISS
- CASP6 (caspase 6): involved in, ISS; IEA
- GSN (gelsolin): involved in, IEA

GO term: hepatocyte apoptotic process
Any apoptotic process in a hepatocyte, the main structural component of the liver.
Identifier: GO:0097284
Parent terms: is a epithelial cell apoptotic process
